Pancreatic endocrine tumor
Homo sapiens, Human Phenotype Ontology gene annotations

A neuroendocrine tumor originating in a hormone-producing cell (islet cell) of the pancreas.

Identifier: HP:0030405
Synonyms: Pancreatic endocrine tumour
Parent terms: is a Neuroendocrine neoplasm
Child terms with annotated genes: Pancreatic islet cell adenoma (7); Glucagonoma (4)

Genes with this phenotype in their diseases (8):
- CCND1 (cyclin D1): Von Hippel-Lindau disease (ORPHA:892, occasional)
- CDKN1B (cyclin dependent kinase inhibitor 1B): Multiple endocrine neoplasia type 1 (ORPHA:652, occasional); multiple endocrine neoplasia type 4 (OMIM:610755, 1/1)
- CDKN2B (cyclin dependent kinase inhibitor 2B): Multiple endocrine neoplasia type 1 (ORPHA:652, occasional)
- IFNG (interferon gamma): Tuberous sclerosis complex (ORPHA:805, very rare)
- MEN1 (menin 1): Multiple endocrine neoplasia type 1 (ORPHA:652, occasional)
- TSC1 (TSC complex subunit 1): Tuberous sclerosis complex (ORPHA:805, very rare)
- TSC2 (TSC complex subunit 2): Tuberous sclerosis complex (ORPHA:805, very rare)
- VHL (von Hippel-Lindau tumor suppressor): Von Hippel-Lindau disease (ORPHA:892, occasional)

Further genes annotated to more specific terms (3):
- GCGR (glucagon receptor)
- KCNJ11 (potassium inwardly rectifying channel subfamily J member 11)
- MAFA (MAF bZIP transcription factor A)
